Organism: Homo sapiens
Source: DisGeNET, all sources
Class: Finding

Score 0.1 to 0.3 (10):
CFAP410, COL2A1, COL11A1, EXTL3, GPX4, GUSB, PCYT1A, DYM, DDRGK1, ALG9

Disease: Narrow sacrosciatic notch
UMLS: C0566888
